Organism: Xenopus laevis
Source: Gene Ontology annotations
Aspect: molecular function
Evidence codes: IEA electronic annotation

Genes annotated directly: enables, IEA (12):
dnah3.S, dync1h1.L, dynlrb1.L, dnah5.L, dynlrb1.S, dnah6.S, dnah14.L, dnah12.L, dynlrb2.S, dnah9.S, dnah11.L, dnah1.L

GO term: dynein intermediate chain binding
Binding to an intermediate chain of the dynein complex.
Identifier: GO:0045505
Parent terms: is a protein binding
